Late-Infantile Neuronal Ceroid Lipfuscinosis
Homo sapiens, Harmonizome dataset DisGeNET Gene-Disease Associations

Link: https://www.disgenet.org/browser/0/1/0/C0022340
Set type: disease
Association: gene-disease associations curated from genetic association studies
Measurement: genetic association by data aggregation from genome-wide association and other genetic association studies

Genes (18):
TPP2, ATP5MC1, MFSD8, CTSD, CLCN3, NEFL, TPP1, CLN8, CLCN6, PPT1, CLN6, CLN5, ACD, TTPA, ATP13A2, CPQ, CLN3, NUCLEOLIN
